# rRNA binding

Organism: Mus musculus
Source: miEAA, miRPathDB GO Molecular function mature

microRNAs (3):
mmu-miR-206-3p, mmu-miR-222-3p, mmu-miR-1a-3p
